Organism: Homo sapiens
Source: Harmonizome dataset ESCAPE Omics Signatures of Genes and Proteins for Stem Cells
Set type: PubMedID
Association: gene-PubMedID associations by PubMedID of publication reporting gene signature
Measurement: association by data aggregation

Positive association (121):
ADAM29, ALX3, ANXA13, APOLD1, ARPP21, B3GALT1, BHMT, BMP10, C3AR1, CACNA2D2, CADM3, CASP4, CD44, CDK14, CDK15, CHDH, CHRM1, CLIC3, CMTM1, COLGALT2, CYP4F8, DCST1, DEFB126, DMRTC1B, DSC1,
ESR1, FCRLB, FERD3L, FEV, FGF16, FOXF2, GABRA5, GARIN5B, GATA6, GATD3, GPR6, GRIN1, GRM5, GUCY1A1, HELT, HOXC4, HPSE, HSD17B6, HSH2D, HTR1D, IFNK, IGFBP5, IL31RA, KCNF1, KCNH8,
KCNK15, KLB, LCN10, LFNG, LOC100130301, MAGEA9, MAP3K8, MAT1A, MEGF11, NKAIN2, NPR3, NRP2, NTNG1, OR4C11, OR4C13, OR52B4, OR56B1, OR6B3, OTOP2, PAG1, PAX2, PAX3, PCDH15, PCDHB12, PCDHGB7,
PHOSPHO1, PKD1L3, PLEK, PRDM6, PROZ, PSAPL1, RASSF2, REP15, RGS7BP, RHBDD1, RTL1, SASH3, SCAI, SCG3, SCN5A, SGCG, SGPP2, SH2D6, SLC22A1, SLC24A5, SLC25A34, SLC28A2, SLC39A12, SOX1, SRRM4,
SV2C, SYT16, TAAR2, TCAM1P, TCF23, TCP10L3, TERB1, TEX55, TFEC, TGFB1, TMC2, TMEM89, TP63, TSPEAR, TTLL8, UBE2L6, UGT1A5, UOX, WNT7B, ZIC4, ZNF697

Negative association (129):
PCP4L1, DDHD1, KCNG1, CDX1, TBX18, XKR6, GATA3, HNMT, STK39, SLCO6A1, TMEM255B, CEACAM18, GNGT1, ASTN1, PPARA, ID3, KAT6A, FADS3, CTTNBP2, MYRFL, SLC22A4, WNT16, BLK, LRRC46, NAP1L5,
DAAM2, TSPAN32, LRRC31, GATA4, FGF22, TEX12, SPEG, NOL4L, USP17L5, TRIM50, GABRQ, GYS2, ANGPTL3, MSX1, NCMAP, KCNS1, SLITRK4, TCF21, NTRK1, OR5K1, B3GNT3, AREG, TXNDC2, TPCN1, SAA2,
PTPRD, ANKS1B, PRG4, GAST, H2BP2, CENPF, ABO, ATP2B4, HR, OR1E2, MAPRE3, CACNG6, SOX2-OT, RNF182, PCDH8, ID1, C8A, SGCZ, LMX1A, PCDH17, C12orf60, NOVA1, PLCE1, ZSWIM5, USP9Y,
LONRF1, SPACA1, GDF11, RUFY2, ASB7, LTA, FNDC7, TBX1, SNCAIP, ADAM22, UROC1, DNAH7, CCDC89, COCH, SLC18A1, MSX2, HOXB13, EPHB1, GABRR3, GCM2, CLEC2L, HOXA6, KIF28P, ATF7IP2, DLX4,
SPMIP9, FAT4, RTL5, KCNAB3, MGAT4C, SCNN1G, KCNQ3, ATP1A4, PRDM8, FGF10, TLR5, ZNF516, SPZ1, TGFA, CMYA5, MAGEE2, MCMDC2, GABRA1, PDE11A, KRTAP4-4, ASZ1, SLC35F1, ABCA13, PODN, TMED6,
GJA3, SLC6A1, CHCT1, RNF133

Set: mRNA_SMAD1_19796622
Study: PMID:19796622
